# FKH2 (forkhead family transcription factor FKH2)

Organism: Saccharomyces cerevisiae
Source: TFLink, small-scale evidence

Targets (20):
- ACE2 (DNA-binding transcription factor ACE2): array technology/partial DNA sequence identification by hybridization,chromatin immunoprecipitation array,electrophoretic mobility shift assay,northern blot [Yeastract]; PMID 12399584, 11572776, 24504085, 10899128, 15343339, 16709784 and 3 more
- CDC5 (polo kinase CDC5): array technology/partial DNA sequence identification by hybridization,chromatin immunoprecipitation array,northern blot [Yeastract]; PMID 10894548, 24504085, 20385592, 24170807, 27555611, 10959837
- CLB1 (B-type cyclin CLB1): array technology/partial DNA sequence identification by hybridization,chromatin immunoprecipitation array,chromatin immunoprecipitation assay,quantitative reverse transcription pcr [Yeastract]; PMID 15343339, 28649434, 24504085, 24170807, 10894548
- CLB2 (B-type cyclin CLB2): array technology/partial DNA sequence identification by hybridization,chromatin immunoprecipitation array,chromatin immunoprecipitation assay,northern blot,quantitative reverse transcription pcr,reverse transcription pcr,tag visualisation by enzyme assay [Yeastract]; PMID 29853633, 11572776, 24504085, 7565744, 15371544, 18045995 and 22 more
- CLB3 (B-type cyclin CLB3): chromatin immunoprecipitation array,chromatin immunoprecipitation assay,quantitative reverse transcription pcr,western blot [Yeastract]; PMID 28649434, 24170807, 24504085
- CLB4 (B-type cyclin CLB4): quantitative reverse transcription pcr [Yeastract]; PMID 28649434, 24170807
- CLN2 (cyclin CLN2): northern blot [Yeastract]; PMID 27555611, 24170807, 10899128
- FLO11 (Flo11p): quantitative reverse transcription pcr [Yeastract]; PMID 24170807, 20333241
- MSB2 (Msb2p): quantitative reverse transcription pcr [Yeastract]; PMID 24170807, 20333241
- PHO5 (acid phosphatase PHO5): chromatin immunoprecipitation array,northern blot [Yeastract]; PMID 15343339, 24504085, 24170807, 19596791
- PRT1 (translation initiation factor eIF3 core subunit b): array technology/partial DNA sequence identification by hybridization,chromatin immunoprecipitation array,northern blot [Yeastract]; PMID 24504085, 20385592, 27555611, 24170807
- SNF1 (AMP-activated serine/threonine-protein kinase catalytic subunit SNF1): reverse transcription pcr [Yeastract]; PMID 27099939, 24170807
- SPO12 (Spo12p): chromatin immunoprecipitation array,electrophoretic mobility shift assay [Yeastract]; PMID 12399584, 11572776, 15343339, 24504085, 16709784, 24170807 and 1 more
- SWI5 (DNA-binding transcription factor SWI5): array technology/partial DNA sequence identification by hybridization,chromatin immunoprecipitation array,chromatin immunoprecipitation assay,electrophoretic mobility shift assay,northern blot,tag visualisation by enzyme assay [Yeastract]; PMID 12399584, 11572776, 10899128, 7565744, 10894549, 15343339 and 10 more
- VMA1 (H(+)-transporting V1 sector ATPase subunit A): quantitative pcr [Yeastract]; PMID 24170807, 29519938
- VMA10 (H(+)-transporting V1 sector ATPase subunit G): quantitative pcr [Yeastract]; PMID 24170807, 29519938
- VMA13 (H(+)-transporting V1 sector ATPase subunit H): chromatin immunoprecipitation array,quantitative pcr [Yeastract]; PMID 24170807, 24504085, 29519938
- VMA21 (Vma21p): quantitative pcr [Yeastract]; PMID 24170807, 29519938
- VMA6 (H(+)-transporting V0 sector ATPase subunit d): chromatin immunoprecipitation assay,quantitative pcr [Yeastract]; PMID 24170807, 29519938
- VMA8 (H(+)-transporting V1 sector ATPase subunit D): array technology/partial DNA sequence identification by hybridization,quantitative pcr [Yeastract]; PMID 24170807, 20385592, 29519938
